Relations of Homo sapiens ARHGAP45 in MSigDB transcription factor motif sets, through Pathway Commons

ARHGAP45 has its expression controlled by CBFA2T2; CBFA2T3; ETS1; ETS2; ETV7; FOXA1; FOXO4; GABPA; GABPB2; MAX; MAZ; MEIS1; MYB; MYC; PAX4; REPIN1; RREB1; RUNX1; SP3; TCF3; TFAP4; TFCP2; ZIC1.